cranial musculature
Mus musculus, Alliance of Genome Resources curated wild-type expression

Identifier: EMAPA:18171
Parent terms: part of skeletal musculature
Child terms with annotated genes: cranial muscle (232); facial muscle (70); orbicularis oculi (1); masticatory muscle (46)
Aspect: anatomical structure

Genes expressed here (21):
- Ankk1 (ankyrin repeat and kinase domain containing 1): (TS25, immunohistochemistry) PMID:29758057
- Art5 (ADP-ribosyltransferase 5): (TS23, RNA in situ) PMID:21267068
- Cryab (crystallin, alpha B): (TS21, RNA in situ) PMID:8989522
- Cxcl12 (C-X-C motif chemokine ligand 12): (TS23, RNA in situ) PMID:21267068
- D16Ertd472e (DNA segment, Chr 16, ERATO Doi 472, expressed): (TS23, RNA in situ) PMID:21267068
- Dpyd (dihydropyrimidine dehydrogenase): (TS23, RNA in situ) PMID:21267068
- Edar (ectodysplasin-A receptor): (TS23, RNA in situ) PMID:21267068
- Epha3 (Eph receptor A3): (TS23, RNA in situ) PMID:21267068
- Farsb (phenylalanyl-tRNA synthetase, beta subunit): (TS23, RNA in situ) PMID:21267068
- Fgf6 (fibroblast growth factor 6): (TS22, RNA in situ) PMID:8344469
- Fibin (fin bud initiation factor homolog (zebrafish)): (TS23, RNA in situ) PMID:21267068
- Itih5 (inter-alpha-trypsin inhibitor, heavy chain 5): (TS23, RNA in situ) PMID:21267068
- Nat10 (N-acetyltransferase 10): (TS23, RNA in situ) PMID:21267068
- Ngf (nerve growth factor): (TS21, immunohistochemistry) PMID:8907554
- Pdgfa (platelet derived growth factor, alpha): (TS21, immunohistochemistry) PMID:7649812
- Pithd1 (PITH (C-terminal proteasome-interacting domain of thioredoxin-like) domain containing 1): (TS23, RNA in situ) PMID:21267068
- Pitx2 (paired-like homeodomain transcription factor 2): (TS22, knock-in reporter) PMID:17166778
- Sdr42e1 (short chain dehydrogenase/reductase family 42E, member 1): (TS23, RNA in situ) PMID:21267068
- Six1 (sine oculis-related homeobox 1): (TS23, RNA in situ) PMID:7720577
- Tead4 (TEA domain family member 4): (TS23, RNA in situ) PMID:8702974
- Zfp663 (zinc finger protein 663): (TS23, RNA in situ) PMID:21267068

Further genes annotated to more specific terms (221):
Barx1, Kmt2d, Slk, Ppfia4, Chrna1, Myh3, Myh2, Gucy1b1, Nr2f2, Zeb1, Olfm1, Hgf, Tceal3, Nr2f1, Cblb, Meox1, Myl2, Kif26b, Pitx3, Il33, Tnfrsf19, Dner, Chrng, Grin2a, Spry1,
Tnnc1, Mmp2, Myh6, Slc5a3, Tmod1, Palmd, Erbb2, Irx1, Slitrk1, Vim, Jag1, Hacd1, Itgav, Myf5, Fst, Des, Man1a, Ttn, Grb10, Dll1, Eln, Rapgef5, Spry2, Chrnd, Mstn,
Dact3, Kremen2, Rspo2, Myom2, Serpine2, Plpp7, Gja5, Bcor, Art1, Alcam, Ctnnb1, Hmga2, Gpc4, Lmod3, Mfap5, Fn1, Mmp14, Homer1, Pitrm1, Flnc, Meox2, Myh7b, Klhl40, Ctnna1, Actc1,
Tmem14c, Ext1, Map2k1, Ndrg2, Snap25, Rgs5, Arpp21, Myl1, Foxo1, Rps9, Foxp1, Sema6a, Eif2ak2, Shox2, Spry4, Pygm, Slc14a1, Gpx7, Slc26a7, Fgfr4, Cdh15, Erbb3, Nes, Alx4, Ckm,
Casq2, Npy2r, Nrk, Barx2, Ufsp1, Pgk1, Tpm1, Tle2, Neo1, Esx1, Myl3, Kank4, Cyp3a11, Zeb2, Cited1, Myod1, Cpa6, Myhc, Nnat, Tyrp1, Myh7, Prox1, Homer2, Kera, Robo1,
Arx, Ppm1l, Mybpc1, Myl4, Lum, Ankrd1, Sema5a, Slc6a2, Msc, Tnnc2, Zfp703, Mirg, Ahsg, Mylpf, Ntn1, Mustn1, Rimklb, Tes, Rasl11b, Acvrl1, Fam20b, Thbs4, Nedd4, Eepd1, Baalc,
Myh4, Kif1b, Rmdn3, Tspan9, Phlda1, Nid1, Arhgap36, Fgfrl1, Sf3b4, Mymx, Cd248, Myom1, Scx, Acyp2, Wnt4, Gria2, Ryr1, Pax7, Adar, Pdgfrb, Musk, Sned1, Cdhr1, Myog, Ddit4l,
Map2k2, Chrne, Dct, Myh15, Ralgps2, Myh8, Ppard, Ccz1, Myom3, Nefl, Lifr, Parm1, Prkd3, Nxpe2, Msx1, Tnmd, Gpc1, Pam, Kif21a, Csrp3, Fgf5, Homer3, Bmp3, Hjv, Il1rapl1,
Pcdh11x, Rbm24, Plpp3, Axl, Kcnd2, Acta2, Foxp2, Opa3, Fus, Cbx1, Smpx, Myh1, Traf3ip3, Synm, Timp2, Hs6st2, Klhl1, Pomc, Mc1r, Tppp3, Myf6
